microRNA: cfa-miR-32
Species: Canis lupus familiaris
Database: miRDB v6.0
Method: targets predicted by MirTarget, scored from 50 to 100; a score above 80 is most likely real

Predicted targets, score 80 to 90 (106):
- C11H5orf24 (chromosome 11 C5orf24 homolog)
- ZNF287 (zinc finger protein 287)
- ADAM23 (ADAM metallopeptidase domain 23)
- POFUT4 (protein O-fucosyltransferase 4)
- TBL1XR1 (TBL1X/Y related 1)
- KNTC1 (kinetochore associated 1)
- DUSP5 (dual specificity phosphatase 5)
- WDFY3 (WD repeat and FYVE domain containing 3)
- GFPT2 (glutamine-fructose-6-phosphate transaminase 2)
- PTGER4 (prostaglandin E receptor 4)
- PCMTD1 (protein-L-isoaspartate (D-aspartate) O-methyltransferase domain containing 1)
- SLC25A51 (solute carrier family 25 member 51)
- ZNF280D (zinc finger protein 280D)
- MYCBP2 (MYC binding protein 2)
- PDZD8 (PDZ domain containing 8)
- PRKAR1B (protein kinase cAMP-dependent type I regulatory subunit beta)
- SORT1 (sortilin 1)
- NOL7 (nucleolar protein 7)
- LYST (lysosomal trafficking regulator)
- RRN3 (RNA polymerase I transcription factor RRN3)
- PITPNA (phosphatidylinositol transfer protein alpha)
- FMR1 (Fragile X messenger ribonucleoprotein 1)
- TCF21 (transcription factor 21)
- GATA2 (GATA binding protein 2)
- SNN (stannin)
- IRAK1 (interleukin 1 receptor associated kinase 1)
- DUS2 (dihydrouridine synthase 2)
- FILIP1 (filamin A interacting protein 1)
- PHF3 (PHD finger protein 3)
- MFHAS1 (multifunctional ROCO family signaling regulator 1)
- ISCA1 (iron-sulfur cluster assembly 1)
- ITGA6 (integrin subunit alpha 6)
- TMOD3 (tropomodulin 3)
- SSBP2 (single stranded DNA binding protein 2)
- RNF38 (ring finger protein 38)
- STRN3 (striatin 3)
- BSDC1 (BSD domain containing 1)
- STAT2 (signal transducer and activator of transcription 2)
- FHL2 (four and a half LIM domains 2)
- SLC25A16 (solute carrier family 25 member 16)
- ITGA5 (integrin subunit alpha 5)
- PIK3CA (phosphatidylinositol-4,5-bisphosphate 3-kinase catalytic subunit alpha)
- PKDCC (protein kinase domain containing, cytoplasmic)
- SNAPC1 (small nuclear RNA activating complex polypeptide 1)
- CADM2 (cell adhesion molecule 2)
- PER2 (period circadian regulator 2)
- FOXN2 (forkhead box N2)
- NEFL (neurofilament light chain)
- RGL1 (ral guanine nucleotide dissociation stimulator like 1)
- ATXN1 (ataxin 1)
- LONRF3 (LON peptidase N-terminal domain and ring finger 3)
- WARS1 (tryptophanyl-tRNA synthetase 1)
- CNEP1R1 (CTD nuclear envelope phosphatase 1 regulatory subunit 1)
- WWP2 (WW domain containing E3 ubiquitin protein ligase 2)
- USP36 (ubiquitin specific peptidase 36)
- MTMR9 (myotubularin related protein 9)
- ZNF385D (zinc finger protein 385D)
- NUP43 (nucleoporin 43)
- HIVEP1 (HIVEP zinc finger 1)
- GPR180 (G protein-coupled receptor 180)
- C3AR1 (complement C3a receptor 1)
- PLEKHG3 (pleckstrin homology and RhoGEF domain containing G3)
- COL1A2 (collagen type I alpha 2 chain)
- RIMS2 (regulating synaptic membrane exocytosis 2)
- RBPMS2 (RNA binding protein, mRNA processing factor 2)
- PLEKHA1 (pleckstrin homology domain containing A1)
- PNISR (PNN interacting serine and arginine rich protein)
- KIFBP (kinesin family binding protein)
- CNTN1 (contactin 1)
- WASL (WASP like actin nucleation promoting factor)
- CFAP210 (cilia and flagella associated protein 210)
- DDX3X (DEAD-box helicase 3 X-linked)
- ATRX (ATRX chromatin remodeler)
- TSC1 (TSC complex subunit 1)
- TGIF1 (TGFB induced factor homeobox 1)
- RBM27 (RNA binding motif protein 27)
- FOSL2 (FOS like 2, AP-1 transcription factor subunit)
- UBXN4 (UBX domain protein 4)
- CDCA7L (cell division cycle associated 7 like)
- ZNF827 (zinc finger protein 827)
- CNIH1 (cornichon family AMPA receptor auxiliary protein 1)
- SNX31 (sorting nexin 31)
- LMBR1L (limb development membrane protein 1 like)
- CDK16 (cyclin dependent kinase 16)
- MTF1 (metal regulatory transcription factor 1)
- PPP1R12C (protein phosphatase 1 regulatory subunit 12C)
- IDH1 (isocitrate dehydrogenase (NADP(+)) 1)
- TULP4 (TUB like protein 4)
- SESN3 (sestrin 3)
- GRIA1 (glutamate ionotropic receptor AMPA type subunit 1)
- EVI5 (ecotropic viral integration site 5)
- TOB2 (transducer of ERBB2, 2)
- FKBP1A (FKBP prolyl isomerase 1A)
- DYNLT3 (dynein light chain Tctex-type 3)
- MAPK8 (mitogen-activated protein kinase 8)
- SYNJ1 (synaptojanin 1)
- PDE10A (phosphodiesterase 10A)
- CPEB2 (cytoplasmic polyadenylation element binding protein 2)
- EFR3A (EFR3 homolog A)
- JOSD1 (Josephin domain containing 1)
- SH3D19 (SH3 domain containing 19)
- DUSP10 (dual specificity phosphatase 10)
- TTC9 (tetratricopeptide repeat domain 9)
- PIAS4 (protein inhibitor of activated STAT 4)
- RAB3C (RAB3C, member RAS oncogene family)
- CHKA (choline kinase alpha)

Predicted targets, score 90 to 100 (65):
- AARS1 (alanyl-tRNA synthetase 1)
- ADAMTSL1 (ADAMTS like 1)
- APPL1 (adaptor protein, phosphotyrosine interacting with PH domain and leucine zipper 1)
- ARMC1 (armadillo repeat containing 1)
- ARRDC3 (arrestin domain containing 3)
- B3GALT2 (beta-1,3-galactosyltransferase 2)
- BCAT2 (branched chain amino acid transaminase 2)
- BLTP1 (bridge-like lipid transfer protein family member 1)
- BTG2 (BTG anti-proliferation factor 2)
- C31H21orf91 (chromosome 31 C21orf91 homolog)
- CBLN4 (cerebellin 4 precursor)
- CD69 (CD69 molecule)
- CEP41 (centrosomal protein 41)
- DCAF6 (DDB1 and CUL4 associated factor 6)
- DMXL1 (Dmx like 1)
- DNAJB9 (DnaJ heat shock protein family (Hsp40) member B9)
- DOCK9 (dedicator of cytokinesis 9)
- DSC2 (desmocollin 2)
- EDEM1 (ER degradation enhancing alpha-mannosidase like protein 1)
- EPG5 (ectopic P-granules 5 autophagy tethering factor)
- ERGIC2 (ERGIC and golgi 2)
- FAM20C (FAM20C golgi associated secretory pathway kinase)
- FBN1 (fibrillin 1)
- FBXW7 (F-box and WD repeat domain containing 7)
- FNIP1 (folliculin interacting protein 1)
- FNIP2 (folliculin interacting protein 2)
- FXR1 (FMR1 autosomal homolog 1)
- GOLGA3 (golgin A3)
- HIPK3 (homeodomain interacting protein kinase 3)
- HPS6 (HPS6 biogenesis of lysosomal organelles complex 2 subunit 3)
- IBTK (inhibitor of Bruton tyrosine kinase)
- ITPR1 (inositol 1,4,5-trisphosphate receptor type 1)
- ITPRID2 (ITPR interacting domain containing 2)
- KMT5B (lysine methyltransferase 5B)
- MAP1B (microtubule associated protein 1B)
- MIA3 (MIA SH3 domain ER export factor 3)
- MORC3 (MORC family CW-type zinc finger 3)
- NEFH (neurofilament heavy chain)
- NEFM (neurofilament medium chain)
- NSF (N-ethylmaleimide sensitive factor, vesicle fusing ATPase)
- OSBPL8 (oxysterol binding protein like 8)
- PCOLCE2 (procollagen C-endopeptidase enhancer 2)
- PIKFYVE (phosphoinositide kinase, FYVE-type zinc finger containing)
- PP2D1 (protein phosphatase 2C like domain containing 1)
- PPCS (phosphopantothenoylcysteine synthetase)
- PPP1R12A (protein phosphatase 1 regulatory subunit 12A)
- PPP1R37 (protein phosphatase 1 regulatory subunit 37)
- PRSS12 (serine protease 12)
- PTAR1 (protein prenyltransferase alpha subunit repeat containing 1)
- PTPRD (protein tyrosine phosphatase receptor type D)
- PTPRO (protein tyrosine phosphatase receptor type O)
- RAB23 (RAB23, member RAS oncogene family)
- RFC4 (replication factor C subunit 4)
- RHPN2 (rhophilin Rho GTPase binding protein 2)
- RNF180 (ring finger protein 180)
- SGPP1 (sphingosine-1-phosphate phosphatase 1)
- SNX13 (sorting nexin 13)
- SPRYD4 (SPRY domain containing 4)
- TECPR2 (tectonin beta-propeller repeat containing 2)
- TEF (TEF transcription factor, PAR bZIP family member)
- TMF1 (TATA element modulatory factor 1)
- UBE2W (ubiquitin conjugating enzyme E2 W)
- UGP2 (UDP-glucose pyrophosphorylase 2)
- USP28 (ubiquitin specific peptidase 28)
- ZFC3H1 (zinc finger C3H1-type containing)

Transcript models since retired from RefSeq, score 80 or more (357):
XM_003432014, XM_003434524, XM_003434973, XM_003435029, XM_003639531, XM_005615545, XM_005615565, XM_005615566, XM_005616530, XM_005616531, XM_005616906, XM_005616913, XM_005616915, XM_005616916, XM_005616918, XM_005616920, XM_005616923, XM_005617432, XM_005617434, XM_005618187, XM_005618188, XM_005618223, XM_005618245, XM_005618246, XM_005619241,
XM_005619757, XM_005620083, XM_005620084, XM_005620762, XM_005620763, XM_005620800, XM_005621282, XM_005621919, XM_005621922, XM_005621925, XM_005621980, XM_005623010, XM_005623500, XM_005623501, XM_005623503, XM_005623504, XM_005623505, XM_005623506, XM_005623507, XM_005624201, XM_005624676, XM_005625176, XM_005626014, XM_005626015, XM_005626153,
XM_005626657, XM_005626810, XM_005626811, XM_005626812, XM_005626815, XM_005626816, XM_005626841, XM_005626996, XM_005627082, XM_005627084, XM_005627085, XM_005627538, XM_005627569, XM_005627570, XM_005627571, XM_005627846, XM_005627848, XM_005627853, XM_005627854, XM_005627859, XM_005627943, XM_005628729, XM_005628956, XM_005628957, XM_005628959,
XM_005628960, XM_005629168, XM_005629169, XM_005629173, XM_005629339, XM_005629384, XM_005629393, XM_005630111, XM_005630112, XM_005630963, XM_005630964, XM_005631305, XM_005631964, XM_005633255, XM_005633257, XM_005633287, XM_005633288, XM_005634727, XM_005635352, XM_005635626, XM_005635925, XM_005635927, XM_005636003, XM_005636004, XM_005636006,
XM_005636008, XM_005636009, XM_005636010, XM_005636011, XM_005636012, XM_005636806, XM_005637817, XM_005637882, XM_005637935, XM_005637936, XM_005637937, XM_005637938, XM_005637939, XM_005637940, XM_005638159, XM_005638474, XM_005638773, XM_005638775, XM_005639941, XM_005640037, XM_005640038, XM_005640040, XM_005640411, XM_005640472, XM_005640473,
XM_005640474, XM_005640475, XM_005640594, XM_005641161, XM_005641515, XM_005641516, XM_014106272, XM_014106283, XM_014106284, XM_014106285, XM_014106286, XM_014106287, XM_014106289, XM_014106291, XM_014106293, XM_014106294, XM_014106295, XM_014106301, XM_014106302, XM_014106303, XM_014106304, XM_014106305, XM_014106306, XM_014106307, XM_014106308,
XM_014106309, XM_014106310, XM_014106311, XM_014106312, XM_014106314, XM_014106315, XM_014106497, XM_014106605, XM_014106742, XM_014107476, XM_014107712, XM_014107993, XM_014107994, XM_014107995, XM_014107996, XM_014107997, XM_014108383, XM_014108384, XM_014108385, XM_014108386, XM_014108387, XM_014108388, XM_014108389, XM_014108390, XM_014108542,
XM_014108543, XM_014108544, XM_014108545, XM_014108546, XM_014108600, XM_014108688, XM_014108899, XM_014108914, XM_014108915, XM_014108916, XM_014108917, XM_014108918, XM_014109376, XM_014109378, XM_014109459, XM_014109679, XM_014109680, XM_014109681, XM_014109682, XM_014109683, XM_014109725, XM_014110380, XM_014110382, XM_014110563, XM_014110564,
XM_014110566, XM_014110567, XM_014110615, XM_014110784, XM_014110785, XM_014110787, XM_014110788, XM_014110859, XM_014111060, XM_014111065, XM_014111149, XM_014111163, XM_014111634, XM_014111635, XM_014111900, XM_014111901, XM_014112077, XM_014112600, XM_014112601, XM_014112602, XM_014112603, XM_014112604, XM_014112605, XM_014112606, XM_014112608,
XM_014112695, XM_014112696, XM_014112697, XM_014112966, XM_014113092, XM_014113096, XM_014113099, XM_014113107, XM_014113109, XM_014113112, XM_014113234, XM_014113411, XM_014113961, XM_014114022, XM_014114065, XM_014114432, XM_014114763, XM_014114988, XM_014115017, XM_014115487, XM_014115525, XM_014115526, XM_014115528, XM_014115529, XM_014115530,
XM_014115536, XM_014115625, XM_014115910, XM_014116156, XM_014116157, XM_014116420, XM_014116421, XM_014116422, XM_014116967, XM_014116968, XM_014116969, XM_014117468, XM_014117469, XM_014117752, XM_014117753, XM_014117754, XM_014117755, XM_014117756, XM_014117757, XM_014117786, XM_014117861, XM_014117999, XM_014118123, XM_014118170, XM_014118558,
XM_014118559, XM_014118560, XM_014118561, XM_014118562, XM_014118563, XM_014118564, XM_014118566, XM_014118567, XM_014118568, XM_014118569, XM_014118570, XM_014118571, XM_014118572, XM_014118573, XM_014118574, XM_014119426, XM_014119502, XM_014119521, XM_014119546, XM_014119551, XM_014119552, XM_014119572, XM_014119573, XM_014119576, XM_014120421,
XM_014120548, XM_014120813, XM_014120814, XM_014120995, XM_014121015, XM_014121042, XM_014121095, XM_014121096, XM_014121097, XM_014121158, XM_014121159, XM_014121411, XM_014121537, XM_014121564, XM_014121584, XM_014121701, XM_014121702, XM_014122030, XM_014122244, XM_014122424, XM_014122446, XM_532872, XM_534280, XM_534537, XM_535424,
XM_535503, XM_535606, XM_536008, XM_536048, XM_536209, XM_536337, XM_536512, XM_537352, XM_539054, XM_540737, XM_540978, XM_541303, XM_541589, XM_545196, XM_545293, XM_545352, XM_545878, XM_546269, XM_546290, XM_546411, XM_546518, XM_547027, XM_843128, XM_843331, XM_844815,
XM_845041, XM_846431, XM_846737, XM_848080, XM_850902, XM_851068, XM_857127
